# granzyme-mediated programmed cell death signaling pathway

Organism: Canis lupus familiaris
Source: Gene Ontology annotations
Aspect: biological process
Evidence codes: IBA biological aspect of ancestor; IEA electronic annotation

The series of molecular signals induced by granzymes which triggers the cell death of a cell. The pathway starts with reception of a granzyme signal, and ends when the execution phase of cell death is triggered. Granzymes are serine proteases that are secreted by cytotoxic T cells and natural killer cells to induce cell death in target cells.

Genes annotated directly (7):
- LAMP1 (lysosomal associated membrane protein 1): involved in, IEA
- PRF1 (perforin 1): involved in, IEA
- GZMB (granzyme B): involved in, IBA; IEA
- BNIP3 (BCL2 interacting protein 3): involved in, IEA
- GZMK (granzyme K): involved in, IBA
- SRGN (serglycin): involved in, IBA; IEA
- GZMA (granzyme A): involved in, IBA

Identifier: GO:0140507
Parent terms: is a signal transduction; part of programmed cell death
